Gene set: SNU1033
Species: Homo sapiens
Database: Harmonizome dataset CCLE Cell Line Gene Expression Profiles
Description: cell line derived from large_intestine (Cancer Cell Line Encyclopedia)
Set type: cell line
Association: gene-cell line associations by differential expression of gene across cell lines
Measurement: gene expression by microarray

High expression (168):
C6orf15, NODAL, TSPAN32, HOXA-AS3, CHMP1A, GET4, ATP8B5P, FGF19, AMT, IL20RA, SCN5A, LOC100507537, BCL2L15, SLC2A12, SLC52A2, FGFRL1, OXGR1, ZNF569, NUP37, TSPYL1, FRG2C, SLC51A, LARGE2, ZNF570, ABHD12B,
GAK, KRTAP3-1, BMP4, PEX3, ZNF571, CYP2W1, DROSHA, ZNF540, DKK4, PARS2, WASHC3, C15orf62, KCNE3, ZNF572, TRIM48, HOXB8, NAA30, GPR83, NKD2, NSUN2, LHX6, RNFT1, TMEM176B, PIGG, MAGEB6,
PDE12, ABCC10, ZNRF3, SLC52A3, ALG1, WNT16, ZFP28, MROH1, LRRC42, SORBS1, DNAH3, APCDD1, MAP7D2, FUCA2, FASLG, AGO2, GGH, PALD1, RNF170, TMEM176A, KRR1, KLHL3, LRRTM1, FGF20, NOTUM,
PERP, RAD1, SOSTDC1, ALDH18A1, SLC7A9, MTFR1, PRR5L, NUDT19, HOXA7, DPEP1, SNORA71B, PDP1, KIZ, ZNF781, IGSF22, RLBP1, NKD1, PRKAA1, JPH1, DMAC1, GPSM2, SLC35D2, PRAP1, ELF5, KLK6,
ZNF793, WNT11, MRPS30, C20orf204, ZNF891, HUNK, ZNF622, NAPG, HOXA4, SLC2A1, MAB21L4, SP5, HOXB-AS3, SPOUT1, HPDL, SLC2A3, EDAR, GMEB2, CHPF, CCT5, CDK8, LYRM1, KRT23, RBP2, FABP1,
GFRA3, SLC39A4, LOC100507462, SKAP2, SLC39A5, PPP1R2, SLC6A4, KLC4, C3orf85, SLC1A5, MRPL36, HOXA11-AS, LY6G6C, SLC4A3, ANKRD27, ADGRG7, CYB5B, SEC23B, L1TD1, PLEKHG6, MYO10, SLC12A7, FAAP24, OBSL1, PPP1R14D,
C5orf34, TSC22D1, ALDH1A2, TMPRSS11E, HMGCS2, PTK7, PEX7, APOBEC1, AIG1, SPINK1, ANXA9, PLBD1, ZNF35, LRRN4, ABHD16A, ABCA11P, CDH17, CCDC24

Low expression (408):
MXI1, MXD3, XPNPEP1, NLGN4X, FECH, TAS2R14, NAT16, FIBIN, EYA1, ZFR2, PLEKHG7, DCLK2, PROZ, SPART-AS1, MCF2, ZNF333, LYRM9, PDZD4, BBS4, LINC01561, DELEC1, GDF5, CILP, ANKRD7, TF,
RAB11FIP3, METTL21EP, ADD3, HFM1, TMEM132D, CNTNAP4, CLECL1, NUCB2, C9orf72, TBX22, FAM43B, DYNLT2, LDLRAD4, AVPR2, MEPE, RET, GRIN2C, LRRN3, TRAV40, TRAV16, CDH7, G6PC1, PTCH2, UIMC1, DYM,
RHBDD3, ADGRG3, GSTA3, SCN2A, KLHL6, LINC00347, LINC00487, LOC100130950, SLC4A5, RBMY3AP, CA10, ARHGAP15, B3GAT1, KRABD3, DPP6, GRIK1, SLC35F1, HJV, CD180, TMPRSS12, SIX2, ABCC8, GPR137, LOC285740, FCN2,
HTR2B, TAS2R9, MGC12916, GALNT15, SLITRK4, S1PR3, RNF175, ZNF346, ELSPBP1, STH, MARK4, NAP1L2, LOC100506286, CXXC1P1, ZNF287, CHMP6, KIRREL3, CCR5, WDFY2, CAPN14, SCN7A, COL4A4, MAB21L1, ZNF274, PTGER3,
SLIRP-OT1, SALL2, CLEC2B, LOC100505985, SUCNR1, RHBDL3, TNFRSF4, KCNQ3, GBA3, LOC154872, TRAV23DV6, SLC22A24, ALG13, RIC3, CELF4, ZBTB40, AVPR1B, SNX12, UBE2QL1, SLC5A12, TBXT, ATP2B3, FCAR, CASQ2, MFSD6L,
RBMY2FP, SENP7, IGKV1D-8, TSPEAR, CH25H, ENKUR, TNFAIP6, PPP4R4, PICSAR, BLVRA, AGPAT4, REC114, CADM2, FER1L6-AS1, CAPSL, ZNF407, FGF1, SLC4A4, ICA1L, KCNE1, SP140, STOM, SNX32, BBOX1, OR2H2,
TREM2, COL25A1, KLK15, CRB1, DCST1, APOB, CECR2, GARIN1A, SLC26A4, SOST, GLT1D1, NDUFS4, CFAP157, FERD3L, ZNF304, RRAGB, SPATA22, SRP19, TTTY11, KRT40, DUSP19, FRZB, GPHA2, ARL3, STARD6,
DAZL, TMEM232, UCMA, ECM2, ENO1, ST8SIA3, RRN3P2, TXNDC15, KDM5D, LOC100505841, PDE10A, SHISA9, TECTB, EIF1, ZSCAN1, LINC00311, CYP2E1, SOS2, PRSS58, LOC574538, QKI, KLKB1, NTN5, MMP13, ID3,
ASAP3, ARSB, JARID2-AS1, EIF2S1, PLA2G3, TMPRSS6, PCAT4, DNAJB7, CXorf58, TEKT1, TSPEAR-AS2, MMD2, TLX3, ANKRD55, LOC100506790, GPR27, ST8SIA2, GLB1L3, LRRC8C-DT, CECR3, SLC7A14, CXCL5, IL24, ASIP, HECTD2,
SMAD4, NLGN4Y, TMEM204, CLDN5, COL4A3, MBD2, NYAP2, TEX35, SOX15, STRADA, TMEM207, PACRG, SNORD8, CHST9, CCDC15, HTR5A, PDPN, IER3IP1, CCNB3, ANGPTL2, PMCHL1, MAP3K3, ADAMTSL1, FAM78A, MRFAP1,
KCTD7, PRMT8, ZNF334, LRRN4CL, SEL1L2, MGC16142, PEG3, TSPYL5, POLK, SLC25A53, LINC02693, PKD2, SLC23A1, IL12B, FUT9, PLIN1, OR5J2, RIPOR3, TBL1Y, LOC100507654, GPR171, SPOCK3, ENDOV, FAM193A, FAM114A2,
ZFP2, CES5A, MSANTD1, FZD1, LOC100506929, KIAA0513, KRTAP4-7, GAS1, TMOD2, SCN9A, FCRL4, LOC151484, PZP, PAMR1, LOC100129361, CNTN2, GALNT14, MEX3B, HPGDS, CENPS, ARHGAP33, CENPC, SLC24A3, PAQR9, TBC1D25,
ZNF547, TAS2R10, SCML4, LRRC15, ZSCAN2, GARIN5B, OR14J1, IL10RA, ADAMTSL3, PSPN, CBLN2, GRM5, LOC339803, DRICH1, CMTM2, FUT2BP, FHIP2A, GNB4, CCDC7, OR4N4, CACNG7, COL6A6, CXCL12, CREG2, EIF4E3,
SRSF12, MIR205, POLI, ATP13A4, CCDC126, ADAMTS3, LINC02961, ATP1A4, TRAV12-3, CAMK2N2, ADAM29, TTTY5, MYOZ3, ADAMDEC1, TAT, ATP13A5, CXCR1, ZBTB8B, PDE6G, ANKRD26P3, LIPJ, CFAP58, C2CD4C, KCNK2, MS4A8,
TNR, VIPR2, CFAP36, SLC9A5, TRIM23, PLAC8L1, POMK, PRM1, DUOXA1, HVCN1, P2RY12, TSIX, FAM181B, COL21A1, ZBTB49, UTP14C, PCDHGA9, ACOX3, PYGM, IL22, MANEA, UPP2, TEX14, PAX9, TAF7L,
MYL1, IL18R1, LOC100507468, LOC100128176, CEP135, MEOX1, MAPK10, LOC100506718, FAM124A, AIRE, SLC16A11, ARHGEF17, CD226, HCN4, HAGLR, SCUBE2, LRRC8C, MDN1, TMEM151B, TEX30, LOC100507616, CACNA2D1, VPS9D1, PSTPIP1, DYRK3,
LOC100506999, CSH1, DEFB132, PIAS2, SGCD, SLC6A3, SYT14, OPRM1
